Organism: Homo sapiens
Source: Harmonizome dataset GeneRIF Biological Term Annotations
Set type: biological term
Association: gene-biological term associations from literature-supported statements describing functions of genes
Measurement: association by literature curation

Genes (76):
CRP, SCN1A, MAPT, TNFRSF13C, THBD, PTGS2, FGF23, TTN, SOD1, MPO, DMD, KRAS, GAA, SPR, CHM, SMARCB1, ADM, MTM1, PEBP1, DNAH5, HTT, S100B, ROBO1, DGKH, APOBEC3B,
ACE, SNCA, OPTN, NR2E3, SPAST, AKT1, COL5A2, HLA-DRB1, NDEL1, NR5A1, FMR1, PKD1, PIK3CA, IL24, GBA1, TK2, BBS2, NR3C1, KCNJ11, SLC6A4, USH2A, LMNA, ADGRV1, NRGN, COL5A1,
APOE, HFE, IFNL3, KCNV2, MKKS, TNF, RB1, NOS1AP, HTR1A, CDKL5, TNFSF13B, DCX, FERMT3, DNAI1, LRRK2, HRAS, THAP1, CYP21A2, HLA-DRB5, PTX3, FBN1, DNAH1, IL6, IL1B, MSH2,
PRKN

Set: manifest
